# U4 snRNA 3'-end processing

Organism: Caenorhabditis elegans
Source: Gene Ontology annotations
Aspect: biological process
Evidence codes: IBA biological aspect of ancestor

Any process involved in forming the mature 3' end of a U4 snRNA molecule.

Genes annotated directly: involved in, IBA (8):
exos-7, crn-5, exos-4.2, exos-3, exos-8, exos-4.1, exos-2, exos-9

Identifier: GO:0034475
Synonyms: U4 snRNA 3' end processing
Parent terms: is a snRNA 3'-end processing
